# white adipose tissue

Organism: Rattus norvegicus
Source: TISSUES (Jensen lab), knowledge channel; confidence from 1 to 5
Aspect: BrendaTissueOBO

The adipose tissue comprising the bulk of the body fat.

Genes annotated directly (1):
- Ucp2 (uncoupling protein 2): confidence 4, UniProtKB-RC

Further genes annotated to more specific terms (5):
- Adap2 (ArfGAP with dual PH domains 2)
- Pparg (peroxisome proliferator-activated receptor gamma)
- Srebf1 (sterol regulatory element binding transcription factor 1)
- Cd36 (CD36 molecule)
- Aoc3 (amine oxidase, copper containing 3)

Identifier: BTO:0001456
Parent terms: is a adipose tissue
Child terms with annotated genes: adipocyte (5)
